EAST syndrome
Caenorhabditis elegans, Alliance of Genome Resources disease annotations

A syndrome characterized by seizures, sensorineural deafness, ataxia, mental retardation, and electrolyte imbalance and has material basis in homozygous or compound heterozygous mutation in the KCNJ10 gene on chromosome 1q23.

Identifier: DOID:0060484
Synonyms: epilepsy, ataxia, sensorineural deafness and tubulopathy; seizures, sensorineural deafness, ataxia, intellectual disability, and electrolyte imbalance syndrome; seizures, sensorineural deafness, ataxia, mental retardation and electrolyte imbalance; SESAMES; SeSAME syndrome
Parent terms: is a autosomal recessive disease; is a sensorineural hearing loss; is a intellectual disability; is a visual epilepsy; is a syndrome
Evidence codes: IEA electronic annotation

Associated genes (3):
- irk-1 (Inward rectifier potassium channel irk-1): implicated via orthology, IEA based on Irk2 (Dme)
- irk-3 (IRK_C domain-containing protein;Inward rectifier potassium channel C-terminal domain-containing protein): implicated via orthology, IEA based on KCNJ10 (Hsa), Kcnj10 (Mmu)
- irk-2 (Inward rectifier potassium channel irk-1): implicated via orthology, IEA based on Irk2 (Dme)
